Gene list: KLF4-18264089-MESC-mouse
Species: Mus musculus (genes given as human orthologs)
Database: Harmonizome dataset ChEA Transcription Factor Binding Site Profiles
Study: PMID:18264089
Set type: transcription factor binding site profile
Association: gene-transcription factor binding site profile associations from low-throughput or high-throughput transcription factor functional studies
Measurement: association by data aggregation

Genes (98):
ATOH1, ZMYM3, AP5M1, SIX4, HOXB9, TPT1, RAD51C, DPYSL4, ASCL1, JARID2, PGS1, PYCR2, DMRT1, SALL1, PDGFRA, MFSD2A, SOX2, RABIF, TFAP2C, GSC, PXN, TCEA2, SLC2A3, DNMT3A, BMP7,
DPPA3, CD83, MYCL, GPR101, CDKN1A, AP1M1, FOXD3, GSX2, KANK1, SIX1, KDM5B, KLF2, PHC1, SOX18, DENND2A, SP7, UBE2V1, BNIP3, BHLHE40, ZIC3, MKRN1, S1PR3, TGIF1, GJB1, RAD23B,
HOXB5, LEFTY2, FOS, NRP2, NXNL2, KLF4, ATG5, PAWR, SERPINA3, RYBP, DNAJC19, BMP4, DLGAP1, CSNK2A1, RPS6KA1, SOCS3, CNIH1, SNCG, RRP1B, DTNB, PLA2G1B, SP1, PPP1R12A, ATG4C, OTX2,
KLF9, HOXB13, STAB2, TEX14, RPN1, TCF15, LEFTY1, HOOK2, GATA2, SNAI1, PRDM1, JUNB, ARL8B, NANOG, HOXC6, FOXJ2, MSRA, HOXB4, CYLD, NOTCH3, HOXC8, SMARCAD1, TRPM3
